TWIST1
Homo sapiens, miEAA, NPInter mature

microRNAs (25):
hsa-miR-212-3p, hsa-miR-373-3p, hsa-miR-181c-3p, hsa-miR-548c-3p, hsa-miR-580-3p, hsa-miR-22-3p, hsa-miR-181b-5p, hsa-miR-570-3p, hsa-miR-181d-5p, hsa-miR-181a-3p, hsa-miR-548x-3p, hsa-miR-548d-3p, hsa-miR-374a-3p, hsa-miR-616-3p, hsa-miR-495-3p, hsa-miR-4262, hsa-miR-3143, hsa-miR-3074-3p, hsa-miR-494-3p, hsa-miR-2115-3p, hsa-miR-361-3p, hsa-miR-1179, hsa-miR-586, hsa-miR-543, hsa-miR-526b-3p
